Organism: Rattus norvegicus
Source: Gene Ontology annotations
Aspect: biological process
Evidence codes: IEA electronic annotation; ISO sequence orthology

Genes annotated directly (4):
- Crh (corticotropin releasing hormone): involved in, ISO
- Gal (galanin and GMAP prepropeptide): involved in, IEA; ISO
- Galr1 (galanin receptor 1): involved in, IEA; ISO
- Ghrl (ghrelin and obestatin prepropeptide): involved in, IEA; ISO

GO term: positive regulation of cortisol secretion
Any process that activates or increases the frequency, rate or extent of the regulated release of cortisol from a cell.
Identifier: GO:0051464
Synonyms: up regulation of cortisol secretion; up-regulation of cortisol secretion; upregulation of cortisol secretion
Parent terms: is a regulation of cortisol secretion; is a positive regulation of glucocorticoid secretion
Regulates: positively regulates cortisol secretion
